# Reactive Hyperemia

Organism: Homo sapiens
Source: DisGeNET, curated associations
Class: Pathologic Function

Associated genes (13):
- ADA (adenosine deaminase): score 0.30; CTD; 2 papers
- ADCYAP1 (adenylate cyclase activating polypeptide 1): score 0.30; CTD; 1 papers
- ADRB1 (adrenoceptor beta 1): score 0.30; CTD; 1 papers
- AGT (angiotensinogen): score 0.30; CTD; 1 papers
- BDKRB2 (bradykinin receptor B2): score 0.30; CTD; 1 papers
- CAT (catalase): score 0.30; CTD; 1 papers
- IL1B (interleukin 1 beta): score 0.30; CTD; 1 papers
- KNG1 (kininogen 1): score 0.30; CTD; 1 papers
- LIPC (lipase C, hepatic type): score 0.30; CTD; 1 papers
- NOS2 (nitric oxide synthase 2): score 0.30; CTD; 1 papers
- PTGS2 (prostaglandin-endoperoxide synthase 2): score 0.30; CTD; 1 papers
- TAC1 (tachykinin precursor 1): score 0.30; CTD; 2 papers
- ADIPOQ (adiponectin, C1Q and collagen domain containing): score 0.30; CTD; 1 papers

UMLS: C0178824
